Organism: Sus scrofa
Source: Gene Ontology annotations
Aspect: molecular function
Evidence codes: IBA biological aspect of ancestor; IEA electronic annotation

Genes annotated directly (1):
- MLYCD: enables, IEA; IBA

GO term: malonyl-CoA decarboxylase activity
Catalysis of the reaction: malonyl-CoA = acetyl-CoA + CO2.
Identifier: GO:0050080
Parent terms: is a carboxy-lyase activity
